RISC complex
Danio rerio, Gene Ontology annotations

A ribonucleoprotein complex that contains members of the Argonaute family of proteins, small interfering RNAs (siRNAs) or microRNAs (miRNAs), and miRNA or siRNA-complementary mRNAs, in addition to a number of accessory factors. The RISC complex is involved in posttranscriptional repression of gene expression through downregulation of translation or induction of mRNA degradation.

Identifier: GO:0016442
Synonyms: RNA-induced silencing complex
Parent terms: is a RNAi effector complex
Aspect: cellular component
Evidence codes: IBA biological aspect of ancestor; IEA electronic annotation; ISS sequence or structural similarity

Genes annotated directly (6):
- ago2 (argonaute RISC catalytic component 2): part of, IEA; IBA
- ago3a (argonaute RISC catalytic component 3a): part of, IBA; IEA
- ago3b (argonaute RISC catalytic component 3b): part of, IBA; IEA
- tarbp2 (TAR (HIV) RNA binding protein 2): part of, ISS; IBA; IEA
- prkra (protein kinase, interferon-inducible double stranded RNA dependent activator): part of, IBA
- dicer1 (dicer 1, ribonuclease III): part of, ISS

Genes annotated directly: part of, IEA (16):
- ago1 (argonaute RISC component 1)
- dre-mir-124-4 (microRNA 124-4)
- linc-mir30e-2
- mir196c (microRNA 196c)
- mir199-3a (microRNA 199-3a)
- mir214a (microRNA 214a)
- si:ch1073-172f18.2
- si:ch211-105f12.3
- si:ch211-132d3.4 (si:ch211-132d3.4)
- si:ch211-233f10.7
- si:dkey-189a9.6
- si:dkey-235h8.1
- si:dkey-29h14.11
- si:dkey-3h23.2 (si:dkey-3h23.2)
- si:dkey-53i3.1
- si:dkey-87o1.3
